microRNA set: beta-catenin-TCF7L2 complex (GO:0070369)
Species: Homo sapiens
Database: miEAA, GO Annotations indirect mature

microRNAs (128):
- hsa-miR-7108-5p
- hsa-miR-4698
- hsa-miR-106a-5p
- hsa-miR-4753-5p
- hsa-miR-193b-3p
- hsa-miR-454-3p
- hsa-miR-1305
- hsa-miR-130b-3p
- hsa-miR-8485
- hsa-miR-892b
- hsa-miR-26a-1-3p
- hsa-miR-5586-3p
- hsa-miR-331-3p
- hsa-miR-4793-3p
- hsa-miR-130a-3p
- hsa-miR-106b-5p
- hsa-miR-301b-3p
- hsa-miR-34a-3p
- hsa-miR-101-3p
- hsa-miR-5193
- hsa-miR-93-5p
- hsa-miR-616-5p
- hsa-miR-122b-5p
- hsa-miR-3613-3p
- hsa-miR-485-3p
- hsa-miR-539-3p
- hsa-miR-3938
- hsa-miR-4765
- hsa-miR-17-5p
- hsa-miR-3606-3p
- hsa-miR-155-5p
- hsa-miR-142-3p
- hsa-miR-520g-3p
- hsa-miR-148b-3p
- hsa-miR-6807-3p
- hsa-miR-607
- hsa-miR-30a-5p
- hsa-miR-3117-3p
- hsa-miR-519c-3p
- hsa-miR-4435
- hsa-miR-193a-3p
- hsa-miR-505-3p
- hsa-miR-509-5p
- hsa-miR-221-3p
- hsa-miR-3919
- hsa-miR-183-3p
- hsa-miR-34a-5p
- hsa-miR-520h
- hsa-miR-519b-3p
- hsa-miR-324-5p
- hsa-miR-513a-3p
- hsa-miR-200a-3p
- hsa-miR-4255
- hsa-miR-4418
- hsa-miR-509-3-5p
- hsa-miR-200a-5p
- hsa-miR-6768-3p
- hsa-miR-1-5p
- hsa-miR-211-5p
- hsa-miR-519a-3p
- hsa-miR-1226-3p
- hsa-miR-3190-5p
- hsa-let-7e-5p
- hsa-miR-34c-3p
- hsa-miR-4717-5p
- hsa-miR-4474-3p
- hsa-miR-384
- hsa-miR-7849-3p
- hsa-miR-891a-3p
- hsa-miR-20b-5p
- hsa-miR-623
- hsa-miR-532-3p
- hsa-miR-8063
- hsa-miR-519d-3p
- hsa-miR-539-5p
- hsa-miR-526b-3p
- hsa-miR-34b-5p
- hsa-miR-3162-3p
- hsa-miR-200c-3p
- hsa-miR-744-5p
- hsa-miR-512-5p
- hsa-miR-375-3p
- hsa-miR-5010-3p
- hsa-miR-3685
- hsa-miR-20a-5p
- hsa-miR-421
- hsa-miR-2113
- hsa-miR-506-5p
- hsa-miR-548l
- hsa-miR-3973
- hsa-miR-885-5p
- hsa-miR-3666
- hsa-miR-8083
- hsa-miR-651-5p
- hsa-miR-370-3p
- hsa-miR-8062
- hsa-miR-126-3p
- hsa-miR-204-5p
- hsa-miR-155-3p
- hsa-miR-1298-5p
- hsa-miR-217-5p
- hsa-miR-371b-5p
- hsa-miR-3688-5p
- hsa-miR-513c-3p
- hsa-miR-124-3p
- hsa-miR-452-5p
- hsa-miR-320a-3p
- hsa-miR-32-3p
- hsa-miR-373-5p
- hsa-miR-4759
- hsa-miR-3169
- hsa-miR-5006-3p
- hsa-miR-181a-5p
- hsa-miR-4755-5p
- hsa-miR-6832-3p
- hsa-miR-429
- hsa-miR-19b-3p
- hsa-miR-301a-3p
- hsa-miR-624-3p
- hsa-miR-200b-3p
- hsa-miR-4295
- hsa-miR-891b
- hsa-miR-7159-5p
- hsa-miR-3144-3p
- hsa-miR-875-5p
- hsa-miR-150-3p
- hsa-miR-203a-3p
- hsa-miR-214-3p
